Organism: Homo sapiens
Source: miEAA, KEGG mature

microRNAs (796):
hsa-miR-6837-3p, hsa-miR-548az-5p, hsa-miR-3150a-3p, hsa-miR-1-5p, hsa-miR-18b-5p, hsa-miR-6124, hsa-miR-3622a-3p, hsa-miR-4709-5p, hsa-miR-145-3p, hsa-miR-597-3p, hsa-let-7d-5p, hsa-miR-466, hsa-miR-6782-3p, hsa-miR-766-3p, hsa-miR-377-5p, hsa-miR-4524b-3p, hsa-miR-6875-3p, hsa-miR-5582-3p, hsa-miR-4638-3p, hsa-miR-767-3p, hsa-miR-5006-3p, hsa-miR-4677-3p, hsa-miR-9-5p, hsa-miR-4435, hsa-miR-6844,
hsa-miR-548am-3p, hsa-miR-2276-5p, hsa-miR-18a-3p, hsa-miR-4453, hsa-miR-656-3p, hsa-miR-2277-5p, hsa-miR-548z, hsa-miR-200a-3p, hsa-miR-141-3p, hsa-miR-7160-5p, hsa-miR-30c-2-3p, hsa-miR-1183, hsa-miR-548ar-3p, hsa-let-7g-3p, hsa-miR-8073, hsa-miR-450b-5p, hsa-miR-124-3p, hsa-miR-130b-5p, hsa-miR-4303, hsa-miR-515-3p, hsa-miR-6748-5p, hsa-miR-524-5p, hsa-miR-3921, hsa-miR-370-5p, hsa-miR-483-3p,
hsa-miR-4760-3p, hsa-miR-5087, hsa-miR-125a-5p, hsa-miR-1290, hsa-miR-3187-3p, hsa-miR-3175, hsa-miR-520d-3p, hsa-miR-4771, hsa-miR-6761-5p, hsa-miR-6827-3p, hsa-miR-548aw, hsa-miR-154-3p, hsa-miR-4494, hsa-miR-520c-3p, hsa-miR-4471, hsa-miR-5692b, hsa-miR-873-3p, hsa-miR-8089, hsa-miR-4775, hsa-miR-4439, hsa-miR-147a, hsa-miR-642a-5p, hsa-miR-5583-5p, hsa-miR-195-3p, hsa-miR-519a-3p,
hsa-miR-3133, hsa-miR-4749-5p, hsa-miR-548t-5p, hsa-miR-4528, hsa-miR-101-3p, hsa-miR-5195-3p, hsa-miR-152-3p, hsa-miR-623, hsa-miR-181d-5p, hsa-miR-6763-5p, hsa-miR-6880-5p, hsa-miR-1206, hsa-miR-6868-3p, hsa-miR-192-3p, hsa-miR-519b-3p, hsa-miR-1227-5p, hsa-miR-4719, hsa-miR-548ah-3p, hsa-miR-21-3p, hsa-miR-548aj-5p, hsa-miR-6815-3p, hsa-miR-497-5p, hsa-miR-432-5p, hsa-miR-4448, hsa-miR-6770-5p,
hsa-let-7e-5p, hsa-miR-555, hsa-miR-4755-5p, hsa-miR-1224-5p, hsa-miR-6165, hsa-let-7a-3p, hsa-miR-520h, hsa-miR-548g-5p, hsa-miR-4747-5p, hsa-miR-372-3p, hsa-miR-200b-3p, hsa-miR-6748-3p, hsa-miR-194-5p, hsa-miR-302e, hsa-miR-4320, hsa-miR-450a-1-3p, hsa-miR-6769a-3p, hsa-miR-146a-3p, hsa-miR-4458, hsa-miR-664a-3p, hsa-miR-6808-5p, hsa-miR-8064, hsa-miR-513a-3p, hsa-miR-5699-3p, hsa-miR-185-5p,
hsa-miR-5571-5p, hsa-miR-675-3p, hsa-miR-6885-5p, hsa-miR-510-5p, hsa-miR-423-5p, hsa-miR-221-5p, hsa-miR-324-5p, hsa-miR-345-3p, hsa-miR-204-5p, hsa-miR-548e-5p, hsa-miR-8063, hsa-miR-4793-3p, hsa-miR-379-3p, hsa-miR-4474-3p, hsa-miR-6077, hsa-miR-6892-3p, hsa-miR-450a-5p, hsa-miR-3122, hsa-miR-1909-5p, hsa-miR-4735-5p, hsa-miR-130b-3p, hsa-miR-1225-3p, hsa-miR-6750-3p, hsa-miR-2116-3p, hsa-miR-3188,
hsa-miR-6849-3p, hsa-miR-645, hsa-miR-6779-5p, hsa-miR-4491, hsa-miR-7154-5p, hsa-miR-938, hsa-miR-1914-3p, hsa-miR-6073, hsa-miR-1277-3p, hsa-miR-1179, hsa-miR-4519, hsa-miR-4753-5p, hsa-miR-196a-3p, hsa-miR-3678-3p, hsa-miR-665, hsa-miR-580-3p, hsa-miR-4728-5p, hsa-miR-5688, hsa-miR-6768-5p, hsa-miR-3166, hsa-miR-8485, hsa-miR-3674, hsa-miR-4649-3p, hsa-miR-107, hsa-miR-4715-5p,
hsa-miR-30e-5p, hsa-miR-181b-5p, hsa-miR-7113-5p, hsa-miR-526b-3p, hsa-miR-6807-5p, hsa-miR-155-5p, hsa-miR-3130-3p, hsa-miR-4433a-3p, hsa-miR-548aj-3p, hsa-miR-1224-3p, hsa-miR-34b-5p, hsa-miR-1539, hsa-miR-6762-5p, hsa-miR-519d-3p, hsa-miR-4496, hsa-miR-19b-3p, hsa-miR-593-5p, hsa-miR-4781-3p, hsa-miR-1293, hsa-miR-4701-5p, hsa-miR-374b-5p, hsa-miR-548au-3p, hsa-miR-4776-3p, hsa-miR-1277-5p, hsa-miR-616-3p,
hsa-miR-3136-5p, hsa-miR-627-3p, hsa-miR-363-5p, hsa-miR-210-3p, hsa-miR-182-5p, hsa-miR-548az-3p, hsa-miR-21-5p, hsa-miR-6826-5p, hsa-miR-6756-5p, hsa-miR-2682-5p, hsa-miR-1185-1-3p, hsa-miR-504-5p, hsa-miR-5692a, hsa-miR-132-3p, hsa-miR-3611, hsa-miR-601, hsa-miR-655-5p, hsa-miR-10a-5p, hsa-miR-6855-3p, hsa-miR-15b-5p, hsa-miR-449c-5p, hsa-miR-4653-5p, hsa-miR-3140-5p, hsa-miR-3190-3p, hsa-miR-4699-3p,
hsa-miR-6857-3p, hsa-miR-152-5p, hsa-miR-6780a-5p, hsa-miR-3074-3p, hsa-miR-6864-3p, hsa-miR-646, hsa-miR-1260a, hsa-miR-3943, hsa-miR-505-3p, hsa-miR-4690-3p, hsa-miR-7108-5p, hsa-miR-4742-5p, hsa-miR-25-3p, hsa-miR-4423-3p, hsa-miR-498-5p, hsa-miR-145-5p, hsa-miR-1246, hsa-miR-5702, hsa-miR-300, hsa-miR-520e-3p, hsa-miR-6745, hsa-miR-6772-3p, hsa-miR-3184-5p, hsa-miR-4500, hsa-miR-18a-5p,
hsa-miR-624-5p, hsa-miR-33a-5p, hsa-miR-578, hsa-miR-34a-3p, hsa-miR-670-3p, hsa-miR-20b-5p, hsa-miR-4729, hsa-miR-301a-3p, hsa-miR-3927-3p, hsa-miR-4727-5p, hsa-miR-32-3p, hsa-miR-5004-3p, hsa-miR-340-3p, hsa-miR-128-3p, hsa-miR-3914, hsa-miR-218-5p, hsa-miR-939-5p, hsa-miR-5193, hsa-miR-302c-3p, hsa-miR-3171, hsa-miR-664b-3p, hsa-miR-98-3p, hsa-miR-6783-3p, hsa-let-7f-1-3p, hsa-miR-4692,
hsa-miR-485-5p, hsa-miR-24-3p, hsa-miR-1298-5p, hsa-miR-3658, hsa-miR-6832-5p, hsa-miR-4529-5p, hsa-miR-3944-5p, hsa-miR-186-3p, hsa-miR-1252-5p, hsa-miR-1273h-5p, hsa-miR-4804-3p, hsa-miR-4786-3p, hsa-miR-4657, hsa-miR-519e-5p, hsa-miR-450b-3p, hsa-miR-95-5p, hsa-miR-29c-3p, hsa-miR-5580-3p, hsa-miR-6811-3p, hsa-miR-301a-5p, hsa-let-7g-5p, hsa-miR-4286, hsa-miR-4263, hsa-miR-4722-5p, hsa-miR-100-5p,
hsa-miR-651-3p, hsa-miR-5010-3p, hsa-miR-4469, hsa-miR-4653-3p, hsa-miR-520a-3p, hsa-miR-548s, hsa-miR-4252, hsa-miR-3128, hsa-miR-4514, hsa-miR-3974, hsa-miR-6738-5p, hsa-miR-512-5p, hsa-miR-6870-3p, hsa-miR-122b-3p, hsa-miR-302d-5p, hsa-miR-8059, hsa-miR-3123, hsa-miR-16-2-3p, hsa-miR-10b-3p, hsa-miR-504-3p, hsa-miR-6776-3p, hsa-miR-3622a-5p, hsa-miR-4706, hsa-miR-3689c, hsa-miR-8061,
hsa-miR-5586-3p, hsa-miR-3620-3p, hsa-miR-3668, hsa-miR-192-5p, hsa-miR-6852-5p, hsa-miR-6839-3p, hsa-miR-382-3p, hsa-miR-3672, hsa-miR-512-3p, hsa-miR-16-5p, hsa-miR-377-3p, hsa-miR-5687, hsa-miR-485-3p, hsa-miR-766-5p, hsa-miR-6730-5p, hsa-miR-6799-5p, hsa-miR-6840-3p, hsa-miR-1185-2-3p, hsa-miR-3926, hsa-miR-211-5p, hsa-miR-4444, hsa-let-7a-5p, hsa-miR-27b-3p, hsa-miR-3683, hsa-miR-129-5p,
hsa-miR-1273c, hsa-miR-4324, hsa-miR-6892-5p, hsa-miR-4540, hsa-miR-6871-5p, hsa-miR-6818-5p, hsa-miR-34b-3p, hsa-miR-7109-3p, hsa-miR-5187-3p, hsa-miR-548aq-3p, hsa-miR-6831-5p, hsa-miR-205-5p, hsa-miR-6765-3p, hsa-miR-3689a-3p, hsa-miR-106b-5p, hsa-miR-133a-3p, hsa-miR-548f-3p, hsa-miR-3136-3p, hsa-miR-6785-5p, hsa-miR-493-3p, hsa-miR-7977, hsa-miR-629-5p, hsa-miR-561-3p, hsa-miR-548d-3p, hsa-miR-3692-3p,
hsa-miR-125b-5p, hsa-miR-1228-3p, hsa-miR-299-3p, hsa-miR-548x-3p, hsa-miR-1292-5p, hsa-miR-940, hsa-miR-1976, hsa-miR-4325, hsa-miR-520d-5p, hsa-miR-4703-5p, hsa-miR-939-3p, hsa-miR-6825-5p, hsa-miR-3675-3p, hsa-miR-376a-5p, hsa-let-7c-5p, hsa-miR-6845-5p, hsa-miR-621, hsa-miR-5589-5p, hsa-miR-7703, hsa-miR-4667-3p, hsa-miR-3613-5p, hsa-miR-4479, hsa-miR-7106-5p, hsa-miR-4769-3p, hsa-miR-1-3p,
hsa-miR-6893-5p, hsa-miR-5572, hsa-miR-4438, hsa-miR-548f-5p, hsa-miR-154-5p, hsa-miR-4643, hsa-miR-3714, hsa-miR-183-5p, hsa-miR-5703, hsa-miR-606, hsa-miR-362-3p, hsa-miR-328-5p, hsa-miR-15a-5p, hsa-miR-8082, hsa-miR-130a-3p, hsa-let-7f-2-3p, hsa-miR-7151-3p, hsa-miR-3975, hsa-miR-4513, hsa-miR-29b-2-5p, hsa-miR-92b-3p, hsa-miR-548ac, hsa-miR-590-5p, hsa-miR-23a-5p, hsa-miR-320e,
hsa-miR-363-3p, hsa-miR-3149, hsa-miR-513c-3p, hsa-miR-4280, hsa-miR-146b-3p, hsa-miR-942-5p, hsa-miR-144-3p, hsa-miR-3622b-3p, hsa-miR-34a-5p, hsa-miR-3939, hsa-miR-19a-3p, hsa-miR-302b-5p, hsa-miR-567, hsa-let-7c-3p, hsa-miR-449c-3p, hsa-miR-194-3p, hsa-miR-744-5p, hsa-miR-4268, hsa-miR-1207-3p, hsa-miR-32-5p, hsa-miR-297, hsa-miR-4313, hsa-miR-4284, hsa-miR-548a-3p, hsa-miR-30c-5p,
hsa-miR-451b, hsa-miR-6764-5p, hsa-miR-5680, hsa-miR-494-3p, hsa-miR-193b-3p, hsa-miR-548x-5p, hsa-miR-140-3p, hsa-miR-3606-3p, hsa-miR-5192, hsa-miR-4281, hsa-miR-634, hsa-miR-128-2-5p, hsa-miR-619-5p, hsa-miR-4786-5p, hsa-miR-887-5p, hsa-miR-765, hsa-miR-4421, hsa-miR-873-5p, hsa-miR-7156-3p, hsa-miR-6752-3p, hsa-miR-8076, hsa-miR-484, hsa-miR-340-5p, hsa-miR-103b, hsa-miR-4722-3p,
hsa-miR-301b-5p, hsa-miR-6838-5p, hsa-miR-6754-3p, hsa-miR-3185, hsa-let-7b-3p, hsa-miR-3664-3p, hsa-miR-3064-3p, hsa-miR-6788-5p, hsa-miR-6793-3p, hsa-miR-544b, hsa-miR-3195, hsa-miR-128-1-5p, hsa-miR-4733-3p, hsa-miR-659-3p, hsa-miR-515-5p, hsa-miR-7848-3p, hsa-miR-7843-3p, hsa-miR-6886-3p, hsa-miR-1343-3p, hsa-miR-6078, hsa-miR-93-5p, hsa-miR-29b-3p, hsa-miR-6513-5p, hsa-miR-6817-5p, hsa-miR-6887-3p,
hsa-miR-5008-5p, hsa-miR-151a-5p, hsa-miR-1233-5p, hsa-miR-8085, hsa-miR-615-3p, hsa-miR-520b-3p, hsa-miR-6835-3p, hsa-miR-4724-5p, hsa-miR-106a-5p, hsa-miR-302a-3p, hsa-miR-2467-5p, hsa-miR-506-5p, hsa-miR-6853-3p, hsa-miR-26b-5p, hsa-miR-557, hsa-miR-4279, hsa-miR-590-3p, hsa-miR-1200, hsa-miR-493-5p, hsa-miR-4516, hsa-miR-34c-3p, hsa-miR-1301-3p, hsa-miR-6885-3p, hsa-miR-142-3p, hsa-miR-421,
hsa-miR-186-5p, hsa-miR-4750-3p, hsa-miR-6812-3p, hsa-miR-1260b, hsa-miR-381-3p, hsa-miR-3913-5p, hsa-miR-1271-5p, hsa-miR-30a-5p, hsa-miR-6506-5p, hsa-miR-103a-3p, hsa-miR-6889-5p, hsa-miR-548ae-3p, hsa-let-7b-5p, hsa-miR-6834-5p, hsa-miR-449b-3p, hsa-miR-216a-3p, hsa-miR-216b-3p, hsa-miR-7155-3p, hsa-miR-215-3p, hsa-miR-26a-5p, hsa-miR-98-5p, hsa-miR-6715a-3p, hsa-miR-6742-3p, hsa-miR-5582-5p, hsa-miR-1226-5p,
hsa-miR-195-5p, hsa-miR-6134, hsa-miR-4260, hsa-miR-1193, hsa-miR-4666a-3p, hsa-miR-4282, hsa-miR-6771-3p, hsa-miR-424-5p, hsa-miR-1273h-3p, hsa-miR-1470, hsa-miR-4715-3p, hsa-miR-27b-5p, hsa-miR-3662, hsa-miR-3190-5p, hsa-miR-4329, hsa-miR-4698, hsa-miR-526b-5p, hsa-miR-605-3p, hsa-miR-4762-5p, hsa-miR-181a-5p, hsa-miR-2113, hsa-miR-2277-3p, hsa-miR-4323, hsa-miR-603, hsa-miR-5194,
hsa-miR-6734-3p, hsa-miR-2054, hsa-miR-454-3p, hsa-miR-6843-3p, hsa-miR-4251, hsa-miR-149-5p, hsa-miR-4534, hsa-miR-148b-3p, hsa-miR-1236-3p, hsa-miR-4295, hsa-miR-1468-3p, hsa-miR-1305, hsa-miR-6086, hsa-miR-6777-5p, hsa-miR-4760-5p, hsa-miR-4306, hsa-miR-554, hsa-miR-411-5p, hsa-miR-302d-3p, hsa-miR-6780a-3p, hsa-miR-4478, hsa-miR-8086, hsa-miR-4468, hsa-miR-6749-3p, hsa-miR-6727-3p,
hsa-miR-181c-5p, hsa-miR-150-5p, hsa-miR-769-3p, hsa-miR-320a-3p, hsa-miR-513a-5p, hsa-miR-329-3p, hsa-miR-3925-3p, hsa-miR-5089-5p, hsa-miR-4787-5p, hsa-miR-6504-3p, hsa-miR-500a-5p, hsa-miR-4716-5p, hsa-miR-4483, hsa-miR-302b-3p, hsa-miR-4650-3p, hsa-miR-450a-2-3p, hsa-miR-374a-5p, hsa-miR-4635, hsa-miR-4803, hsa-miR-6750-5p, hsa-miR-6760-5p, hsa-miR-6883-5p, hsa-miR-6822-5p, hsa-miR-6884-3p, hsa-let-7f-5p,
hsa-miR-203a-3p, hsa-miR-495-3p, hsa-miR-4755-3p, hsa-miR-607, hsa-miR-6514-5p, hsa-miR-3189-3p, hsa-miR-3929, hsa-miR-4797-5p, hsa-miR-6771-5p, hsa-miR-3667-3p, hsa-miR-136-5p, hsa-miR-6747-3p, hsa-miR-4475, hsa-miR-4644, hsa-miR-579-3p, hsa-miR-4538, hsa-miR-4731-5p, hsa-miR-4686, hsa-miR-4768-3p, hsa-miR-4641, hsa-miR-1343-5p, hsa-miR-614, hsa-miR-335-5p, hsa-let-7a-2-3p, hsa-miR-3145-5p,
hsa-miR-487a-3p, hsa-miR-4433b-3p, hsa-miR-1199-5p, hsa-miR-4709-3p, hsa-miR-4684-5p, hsa-miR-23b-5p, hsa-miR-6740-3p, hsa-miR-519d-5p, hsa-miR-3129-3p, hsa-miR-1827, hsa-miR-4434, hsa-miR-520g-3p, hsa-miR-4536-5p, hsa-miR-197-3p, hsa-miR-495-5p, hsa-miR-3907, hsa-miR-4269, hsa-miR-652-3p, hsa-miR-759, hsa-miR-6715b-5p, hsa-miR-188-3p, hsa-miR-588, hsa-miR-3646, hsa-miR-622, hsa-miR-5196-5p,
hsa-miR-4761-5p, hsa-miR-6778-3p, hsa-miR-4533, hsa-miR-6768-3p, hsa-miR-6515-3p, hsa-miR-519c-3p, hsa-miR-580-5p, hsa-miR-6728-5p, hsa-miR-548an, hsa-miR-539-3p, hsa-miR-5692c, hsa-miR-6833-5p, hsa-miR-6795-3p, hsa-miR-3681-3p, hsa-miR-6848-3p, hsa-miR-6828-3p, hsa-miR-4446-5p, hsa-miR-602, hsa-miR-582-5p, hsa-miR-7152-5p, hsa-miR-4789-5p, hsa-miR-6766-5p, hsa-miR-301b-3p, hsa-miR-96-5p, hsa-miR-507,
hsa-miR-650, hsa-miR-5685, hsa-miR-8057, hsa-miR-1266-3p, hsa-miR-373-3p, hsa-miR-410-3p, hsa-miR-302c-5p, hsa-miR-190a-3p, hsa-miR-33b-5p, hsa-miR-3941, hsa-miR-216b-5p, hsa-miR-10b-5p, hsa-miR-4789-3p, hsa-miR-3689b-3p, hsa-miR-1915-3p, hsa-miR-548h-3p, hsa-miR-2681-5p, hsa-miR-27a-3p, hsa-miR-4305, hsa-miR-6884-5p, hsa-miR-10a-3p, hsa-miR-17-5p, hsa-miR-571, hsa-miR-412-3p, hsa-miR-6878-5p,
hsa-miR-4530, hsa-miR-103a-2-5p, hsa-miR-4725-5p, hsa-miR-941, hsa-miR-548bb-3p, hsa-miR-6731-5p, hsa-miR-6751-3p, hsa-miR-6505-3p, hsa-miR-6734-5p, hsa-miR-4695-5p, hsa-miR-548c-3p, hsa-miR-92a-3p, hsa-miR-509-3p, hsa-miR-576-5p, hsa-miR-6814-5p, hsa-miR-3690, hsa-miR-122-5p, hsa-miR-519e-3p, hsa-miR-4720-3p, hsa-miR-510-3p, hsa-let-7i-5p, hsa-miR-149-3p, hsa-miR-3924, hsa-miR-30d-5p, hsa-miR-3612,
hsa-miR-28-3p, hsa-miR-758-3p, hsa-miR-7844-5p, hsa-miR-4506, hsa-miR-212-5p, hsa-miR-5011-5p, hsa-miR-127-5p, hsa-miR-367-3p, hsa-miR-433-3p, hsa-miR-4271, hsa-miR-3167, hsa-miR-1250-3p, hsa-miR-33b-3p, hsa-miR-4749-3p, hsa-miR-3680-3p, hsa-miR-877-3p, hsa-miR-137-3p, hsa-miR-3666, hsa-miR-4700-5p, hsa-miR-4668-5p, hsa-miR-5690, hsa-miR-876-5p, hsa-miR-6069, hsa-miR-5699-5p, hsa-miR-26b-3p,
hsa-miR-3942-5p, hsa-miR-532-3p, hsa-miR-3115, hsa-miR-4667-5p, hsa-miR-6778-5p, hsa-miR-20a-5p, hsa-miR-30c-1-3p, hsa-miR-30b-3p, hsa-miR-6861-5p, hsa-miR-425-3p, hsa-miR-30b-5p, hsa-miR-153-5p, hsa-miR-548j-3p, hsa-miR-8060, hsa-miR-552-5p, hsa-miR-29a-3p, hsa-miR-548e-3p, hsa-miR-4713-5p, hsa-miR-4735-3p, hsa-miR-6784-5p, hsa-miR-5696

microRNA set: Circadian rhythm
